positive regulation of macrophage activation (GO:0043032)
Homo sapiens, miEAA, GO Annotations indirect mature

microRNAs (238):
hsa-let-7a-5p, hsa-let-7b-5p, hsa-let-7c-3p, hsa-let-7c-5p, hsa-let-7d-5p, hsa-let-7e-5p, hsa-let-7f-5p, hsa-let-7g-5p, hsa-let-7i-5p, hsa-miR-1-3p, hsa-miR-1180-3p, hsa-miR-1205, hsa-miR-122-3p, hsa-miR-1226-3p, hsa-miR-124-3p, hsa-miR-1245a, hsa-miR-1252-3p, hsa-miR-125a-3p, hsa-miR-125b-5p, hsa-miR-1277-5p, hsa-miR-1297, hsa-miR-130a-5p, hsa-miR-132-3p, hsa-miR-1321, hsa-miR-134-5p,
hsa-miR-138-5p, hsa-miR-142-5p, hsa-miR-1468-3p, hsa-miR-146a-5p, hsa-miR-146b-5p, hsa-miR-154-3p, hsa-miR-154-5p, hsa-miR-155-5p, hsa-miR-16-5p, hsa-miR-17-5p, hsa-miR-181a-5p, hsa-miR-181b-2-3p, hsa-miR-182-5p, hsa-miR-1827, hsa-miR-183-3p, hsa-miR-186-5p, hsa-miR-190a-3p, hsa-miR-1910-3p, hsa-miR-192-3p, hsa-miR-193a-5p, hsa-miR-197-3p, hsa-miR-1976, hsa-miR-198, hsa-miR-19a-3p, hsa-miR-19b-3p,
hsa-miR-202-3p, hsa-miR-20a-5p, hsa-miR-21-5p, hsa-miR-211-3p, hsa-miR-214-3p, hsa-miR-218-5p, hsa-miR-22-3p, hsa-miR-23a-3p, hsa-miR-23b-3p, hsa-miR-23c, hsa-miR-24-3p, hsa-miR-2467-3p, hsa-miR-2681-5p, hsa-miR-26a-5p, hsa-miR-26b-5p, hsa-miR-27b-3p, hsa-miR-297, hsa-miR-3065-5p, hsa-miR-30a-3p, hsa-miR-30a-5p, hsa-miR-3118, hsa-miR-3121-3p, hsa-miR-3136-5p, hsa-miR-3149, hsa-miR-3163,
hsa-miR-3167, hsa-miR-3185, hsa-miR-320c, hsa-miR-323b-3p, hsa-miR-324-5p, hsa-miR-331-3p, hsa-miR-335-3p, hsa-miR-335-5p, hsa-miR-33a-3p, hsa-miR-340-5p, hsa-miR-3529-3p, hsa-miR-3609, hsa-miR-3611, hsa-miR-3612, hsa-miR-3658, hsa-miR-3663-5p, hsa-miR-3665, hsa-miR-374a-5p, hsa-miR-377-5p, hsa-miR-378a-5p, hsa-miR-379-3p, hsa-miR-380-3p, hsa-miR-3924, hsa-miR-410-3p, hsa-miR-411-3p,
hsa-miR-4257, hsa-miR-4270, hsa-miR-4276, hsa-miR-4279, hsa-miR-4302, hsa-miR-4307, hsa-miR-4418, hsa-miR-4427, hsa-miR-4436b-5p, hsa-miR-4439, hsa-miR-4441, hsa-miR-4450, hsa-miR-4452, hsa-miR-4458, hsa-miR-4465, hsa-miR-4495, hsa-miR-4500, hsa-miR-4513, hsa-miR-4528, hsa-miR-4537, hsa-miR-455-3p, hsa-miR-4635, hsa-miR-4637, hsa-miR-4655-5p, hsa-miR-4659a-3p,
hsa-miR-4659b-3p, hsa-miR-4666b, hsa-miR-4680-3p, hsa-miR-4694-3p, hsa-miR-4698, hsa-miR-4722-3p, hsa-miR-4738-3p, hsa-miR-4739, hsa-miR-4742-3p, hsa-miR-4755-3p, hsa-miR-4756-5p, hsa-miR-4762-3p, hsa-miR-4768-5p, hsa-miR-4795-3p, hsa-miR-484, hsa-miR-487b-3p, hsa-miR-491-5p, hsa-miR-498-5p, hsa-miR-5003-3p, hsa-miR-5003-5p, hsa-miR-501-5p, hsa-miR-5011-3p, hsa-miR-5011-5p, hsa-miR-509-3-5p, hsa-miR-509-5p,
hsa-miR-516a-3p, hsa-miR-5187-3p, hsa-miR-526b-5p, hsa-miR-548a-5p, hsa-miR-548ab, hsa-miR-548ad-5p, hsa-miR-548ae-5p, hsa-miR-548ak, hsa-miR-548am-5p, hsa-miR-548ap-5p, hsa-miR-548aq-5p, hsa-miR-548ar-5p, hsa-miR-548as-5p, hsa-miR-548au-5p, hsa-miR-548av-5p, hsa-miR-548ay-5p, hsa-miR-548b-5p, hsa-miR-548bb-5p, hsa-miR-548c-3p, hsa-miR-548c-5p, hsa-miR-548d-5p, hsa-miR-548g-3p, hsa-miR-548h-5p, hsa-miR-548i, hsa-miR-548j-5p,
hsa-miR-548k, hsa-miR-548l, hsa-miR-548o-5p, hsa-miR-548w, hsa-miR-548y, hsa-miR-559, hsa-miR-5590-3p, hsa-miR-567, hsa-miR-5680, hsa-miR-578, hsa-miR-595, hsa-miR-6077, hsa-miR-6083, hsa-miR-6086, hsa-miR-6131, hsa-miR-624-3p, hsa-miR-630, hsa-miR-636, hsa-miR-640, hsa-miR-648, hsa-miR-6499-3p, hsa-miR-650, hsa-miR-6511a-5p, hsa-miR-6513-3p, hsa-miR-6516-3p,
hsa-miR-6516-5p, hsa-miR-657, hsa-miR-6727-3p, hsa-miR-6733-3p, hsa-miR-6747-3p, hsa-miR-675-3p, hsa-miR-6754-5p, hsa-miR-6756-5p, hsa-miR-6766-5p, hsa-miR-6777-5p, hsa-miR-6790-3p, hsa-miR-6800-5p, hsa-miR-6821-3p, hsa-miR-6825-5p, hsa-miR-6833-3p, hsa-miR-6843-3p, hsa-miR-6845-3p, hsa-miR-6848-3p, hsa-miR-6855-3p, hsa-miR-6857-3p, hsa-miR-6857-5p, hsa-miR-6873-3p, hsa-miR-6889-5p, hsa-miR-7-1-3p, hsa-miR-7-2-3p,
hsa-miR-7-5p, hsa-miR-7153-3p, hsa-miR-744-5p, hsa-miR-766-5p, hsa-miR-8054, hsa-miR-8079, hsa-miR-8084, hsa-miR-876-5p, hsa-miR-92a-2-5p, hsa-miR-92a-3p, hsa-miR-942-5p, hsa-miR-95-5p, hsa-miR-98-5p
